Distal_tip
Homo sapiens, Enrichr library Jensen TISSUES

Set type: genes or proteins expressed in a tissue or cell type
Resource: http://tissues.jensenlab.org/

Genes (33):
- SHH (sonic hedgehog signaling molecule)
- TTC21B (tetratricopeptide repeat domain 21B)
- IFT46 (intraflagellar transport 46)
- TUBGCP3 (tubulin gamma complex component 3)
- TENT2 (terminal nucleotidyltransferase 2)
- EVX1 (even-skipped homeobox 1)
- BBS7 (Bardet-Biedl syndrome 7)
- USP14 (ubiquitin specific peptidase 14)
- IFT140 (intraflagellar transport 140)
- SNTN (sentan, cilia apical structure protein)
- BCL7C (BAF chromatin remodeling complex subunit BCL7C)
- BMP4 (bone morphogenetic protein 4)
- TRAPPC8 (trafficking protein particle complex subunit 8)
- DOCK1 (dedicator of cytokinesis 1)
- HOXA13 (homeobox A13)
- OR1J2 (olfactory receptor family 1 subfamily J member 2)
- BCL7B (BAF chromatin remodeling complex subunit BCL7B)
- KIF17 (kinesin family member 17)
- DYNC2I2 (dynein 2 intermediate chain 2)
- MYO7B (myosin VIIB)
- KIF3A (kinesin family member 3A)
- FGF8 (fibroblast growth factor 8)
- KLC1 (kinesin light chain 1)
- HOTTIP (HOXA distal transcript antisense RNA)
- CHPF (chondroitin polymerizing factor)
- IFT27 (intraflagellar transport 27)
- ELOVL2 (ELOVL fatty acid elongase 2)
- IFT52 (intraflagellar transport 52)
- SLC22A4 (solute carrier family 22 member 4)
- WDR35 (WD repeat domain 35)
- IFT74 (intraflagellar transport 74)
- STRADB (STE20 related adaptor beta)
- FBF1 (Fas binding factor 1)
